regulation of osteoclast differentiation
Canis lupus familiaris, Gene Ontology annotations

Any process that modulates the frequency, rate or extent of osteoclast differentiation.

Identifier: GO:0045670
Parent terms: is a regulation of myeloid leukocyte differentiation
Regulates: regulates osteoclast differentiation
Child terms with annotated genes: negative regulation of osteoclast differentiation (13); positive regulation of osteoclast differentiation (17)
Aspect: biological process
Evidence codes: IBA biological aspect of ancestor; IEA electronic annotation

Genes annotated directly (4):
- CEBPB (CCAAT enhancer binding protein beta): involved in, IEA
- MTOR (mechanistic target of rapamycin kinase): involved in, IEA
- TFE3 (transcription factor binding to IGHM enhancer 3): involved in, IEA
- UBASH3B (ubiquitin associated and SH3 domain containing B): involved in, IBA; IEA

Further genes annotated to more specific terms (30):
- TNFAIP6 (TNF alpha induced protein 6)
- GPR55 (G protein-coupled receptor 55)
- IL23A (interleukin 23 subunit alpha)
- OCSTAMP (osteoclast stimulatory transmembrane protein)
- TNF (tumor necrosis factor)
- CCR1 (chemokine (C-C motif) receptor 1)
- FBXW7 (F-box and WD repeat domain containing 7)
- TMEM178A (transmembrane protein 178A)
- FSTL3 (follistatin like 3)
- MAFB (MAF bZIP transcription factor B)
- IL4 (interleukin 4)
- PPARGC1B (PPARG coactivator 1 beta)
- FBN1 (fibrillin 1)
- GPR137 (G protein-coupled receptor 137)
- GPR137B (G protein-coupled receptor 137B)
- IFNG (interferon gamma)
- EEIG1 (estrogen-induced osteoclastogenesis regulator 1)
- NOTCH2 (notch receptor 2)
- TNFRSF11A (TNF receptor superfamily member 11a)
- DLK1 (delta like non-canonical Notch ligand 1)
- TMEM64 (transmembrane protein 64)
- TCTA (T cell leukemia translocation altered)
- POU4F1 (POU class 4 homeobox 1)
- IL12B (interleukin 12B)
- TNFSF11 (TNF superfamily member 11)
- CCL3 (chemokine (C-C motif) ligand 3)
- CSF1 (colony stimulating factor 1)
- CORO1C (coronin 1C)
- LRRC17 (leucine rich repeat containing 17)
- POU4F2 (POU class 4 homeobox 2)
